microRNA set: ACGUAGU
Species: Rattus norvegicus
Database: miEAA, miRBase Seed family mature

microRNAs (1):
rno-miR-471-5p
